MP_REDUCED_FEMALE_FERTILITY
Mus musculus, MSigDB 2026.2.Mm, Mammalian Phenotype Ontology

reduced physiological ability of a female organism to produce live offspring

Exact source: MP:0001923

Members (301):
Postn, Camk4, Tmco1, Pttg1, Ube3a, Rad23b, Pcsk4, Tinagl1, Nos1, Siah1a, Sox17, Sycp2, Gnrhr, Hsf2, Sat1, Zbtb7b, Pax6, Fzd1, Sh2b1, Krt8, Drd2, Sulf2, Sycp3, Cdc20, Ank,
Alx3, Foxa2, Efna5, Sting1, Kdm5b, Mbtps1, Inha, Kmt2b, Ubr2, Wee2, Rspo1, Emc10, Grem2, Ezhip, Nkx2-2, Gt(ROSA)26Sor, Herc2, Edaradd, Rfwd3, Por, Tac2, Celf1, Kmt2e, Defb19, Tshr,
Clspn, Gata5, Ncoa6, Plcb1, Fancg, Per1, Kif18a, Tgif1, Rora, Kmt2a, Tacr3, Bmp15, Adcyap1, Ptx3, Nr2c2, Patl2, Fst, Foxl2, Cacna1a, Cask, Spidr, Nup107, Khdc3, Galt, Ovol1,
Smarcad1, Ptger2, Fmn2, Otc, Slc30a1, Pde4d, Zscan10, Ankrd31, Per2, Nek1, Clic4, Pin1, Abcb4, Sox3, Pi4k2a, Fgfr3, Gas2, Nlrp2, Usp1, Smad3, Dmd, Sp4, Tyrp1, Cpeb3, Nr5a2,
Slc7a7, Eif4h, Ambp, Terc, Cables1, Foxn1, Ercc6l, Hoxa10, Aspm, Prdm9, Tex19.1, Irs2, Nr1d1, Mgat2, Rad21l, Abca2, Dcn, Slc11a2, Atad2b, Dido1, Chst10, Spta1, Akap1, Slx4, Rspo2,
Prl3c1, Tnfaip3, Trappc9, Strada, Itgb3, Mre11a, Gpr3, Inhbb, Gabbr1, Arhgdia, Pla2g4a, Sirt6, Nr2e1, Fgfr2, Pank2, Lbr, Mos, Fanca, Adamts1, Bcl2l1, Gja1, Tent5b, Tns1, Bnc1, Sirt1,
Lepr, Prkce, Oas1d, Myc, Ncoa2, E330023G01Rik, Tcl1, Prkaa1, Scd1, Ercc2, Cdk6, Agtpbp1, Mark2, Vgf, Tcf23, Cenpv, Clcn1, Cenpb, Acsl4, Pomgnt1, Insm2, Chrna7, Fshr, Sycp2l, Fus,
Esr2, Sod1, Kcnj6, Npm2, Kitl, Dppa4, Nfia, Astl, Slc13a1, Leat1, Greb1, Cep250, Ubap2l, Foxo3, Csf1, Reln, E2f4, Timp1, Insl5, Lgr4, Cdc14b, Thra, Nemp1, Igf2r, Crybb2,
Ahr, Ptgs2, Olfm1, Hmx3, D6Ertd527e, Plg, F13a1, Atp7b, Rxfp1, Trpc5, Rnf111, Hmmr, Six6, H3f3b, Gh, Setx, Dppa3, Slc12a2, Dmc1, Airn, Lmna, Vdr, Hsd17b1, Ccs, Rad50,
Safb, Acvr2a, Tmprss6, Tmem203, Lcn2, Tbx6, Numbl, Apaf1, Hsf2bp, Nrarp, Ap3d1, Exosc10, Cacna2d2, Kit, Sfrp4, Pdgfb, Aqp4, Tbx3, Wnt3a, Adcy3, Tm9sf5, Zp1, Slc35c1, Wdr48, Tpst1,
Bmp4, Tsn, Flna, Ddc, Scai, Large1, Mafb, Polg, Kpna7, Tiparp, Nr2f2, Spag6l, Cd9, Gtf2i, Lpp, Slc6a6, Cftr, Nsmf, Il11ra1, Asph, Sult1e1, Adcyap1r1, Nhlh2, Grm1, Lin28a,
Nlrp4f, Fhl2, Pcsk2, Chd7, Fancc, Rit1, Tsx, Kmt2c, Abca1, Zc3hc1, Scaper, Scd2, Zfx, Dmbx1, Top3b, H3f3a, Nacc1, Wwtr1, Inhba, Nos3, Mecom, Pappa, Wt1, Cul4a, Grid2,
Ikbkg
